multiple persisting craniopharyngeal ducts
Mus musculus, Mouse Genome Informatics, Mammalian Phenotype annotations of single-gene genotypes

presence of multiple openings in midline sphenoid body from the sellar floor to the nasopharynx

Identifier: MP:0013968
Synonyms: multiple persistent craniopharyngeal canals
Parent terms: is a abnormal pituitary diverticulum morphology

Genes whose perturbation gives this phenotype (15):
- Actn4 (actinin alpha 4): Actn4<tm1a(EUCOMM)Wtsi>/Actn4<tm1a(EUCOMM)Wtsi>
- Adamts3 (ADAM metallopeptidase with thrombospondin type 1 motif 3): Adamts3<tm1b(KOMP)Wtsi>/Adamts3<tm1b(KOMP)Wtsi>
- Atp11a (ATPase, class VI, type 11A): Atp11a<tm1a(KOMP)Wtsi>/Atp11a<tm1a(KOMP)Wtsi>
- Capza2 (capping actin protein of muscle Z-line subunit alpha 2): Capza2<tm1b(KOMP)Wtsi>/Capza2<tm1b(KOMP)Wtsi>
- Cirsr (corepressor of RBPJ and splicing regulator): Cir1<tm3a(KOMP)Wtsi>/Cir1<tm3a(KOMP)Wtsi>
- Cmip (c-Maf inducing protein): Cmip<tm1a(EUCOMM)Wtsi>/Cmip<tm1a(EUCOMM)Wtsi>
- Coro1c (coronin, actin binding protein 1C): Coro1c<tm1a(KOMP)Wtsi>/Coro1c<tm1a(KOMP)Wtsi>
- Dmxl2 (Dmx-like 2): Dmxl2<tm1a(EUCOMM)Wtsi>/Dmxl2<tm1a(EUCOMM)Wtsi>
- H13 (histocompatibility 13): H13<tm1b(KOMP)Wtsi>/H13<tm1b(KOMP)Wtsi>
- Npat (nuclear protein in the AT region): Npat<tm1b(EUCOMM)Wtsi>/Npat<tm1b(EUCOMM)Wtsi>
- Rala (Ras like proto-oncogene A): Rala<tm1a(EUCOMM)Wtsi>/Rala<tm1a(EUCOMM)Wtsi>
- Slc20a2 (solute carrier family 20, member 2): Slc20a2<tm1a(EUCOMM)Wtsi>/Slc20a2<tm1a(EUCOMM)Wtsi>
- Slc25a20 (solute carrier family 25 (mitochondrial carnitine/acylcarnitine translocase), member 20): Slc25a20<tm1a(EUCOMM)Wtsi>/Slc25a20<tm1a(EUCOMM)Wtsi>
- Traf6 (TNF receptor-associated factor 6): Traf6<tm2a(EUCOMM)Wtsi>/Traf6<tm2a(EUCOMM)Wtsi>
- Trappc9 (trafficking protein particle complex 9): Trappc9<tm1a(EUCOMM)Wtsi>/Trappc9<tm1a(EUCOMM)Wtsi>
